NCOA1 (nuclear receptor coactivator 1)
Homo sapiens, ChEA3 tissue library, fibroblast

Content: genes co-expressed with the factor in samples of this tissue

Co-expressed genes (300):
PIK3R1, KIF5C, TTBK1, KIDINS220, DUSP26, CRY2, DCLK1, NCAM2, FOXK1, SNAP25, RIMBP2, BCL2L1, GPRIN3, SNAP91, DUSP8, MYT1L, KRTAP5-2, IGF1, CEP85L, RARB, CSRNP3, CYFIP2, GRM5, DLX1, NRSN1,
HERC1, SBF2, SLC23A2, ADGRB3, PCSK1N, HLF, SCAMP5, LRP1B, APC, TMOD2, PPM1L, RRAGD, NBEA, CNTN1, MTCL3, MAP3K10, NRXN2, CLCN4, XPR1, BIRC6, BRINP1, THSD7A, CLASP2, DLX2, APBB1,
ATRNL1, AC012078.2, NCAM1, GRIA2, ADGRB2, SLC4A10, RUFY3, SYNE1, DOCK3, ITPR1, FOXO6, SPTBN1, ABCD2, CAMK4, CPNE4, COL25A1, TRIL, DTX3, BRSK1, PEG10, FAT3, TRIM9, R3HDM2P1, ANK2, ZDHHC11B,
ROBO1, KIF1A, SCRT1, STMN4, MATR3, EFNA3, KIF1B, KBTBD11, BLTP1, CHST11, UBC, CPE, SRGAP3, ZNF609, OLFM3, FBXL21P, SLC8A3, TET2, LMTK2, UBR5, PODXL2, DDX24, SPG11, BRINP2, HS6ST3,
VPS13D, GTPBP1, BRINP3, SLC22A17, APBA1, ZFR, RALGAPA1, RAPGEF4, DICER1, MGA, RORA, DLG2, PSD, EGF, FAM171A2, KIAA0513, NBL1, SYP, SBF1, SIAH3, SF3B1, HR, GPC5, PPARGC1A, REV3L,
PRSS12, RABEP1, PITPNM1, FBXW7, ZNF385D, ATP6V0E2, ADGRL1, PPFIA2, SUSD4, INSYN1, ITM2A, SYT1, KRTAP5-1, FBXO21, LMTK3, CDK5R2, ASTN1, SECISBP2L, ZC3H6, GDF11, ASH1L, PCDHAC1, CDR1, IRF2BP1, KDM5B,
CCNL2P1, HECTD4, NAP1L2, WDFY3, DNM3, NSG2, SEPTIN3, CA11, KALRN, SCAF8, OR7K1P, MYCBP2, TXLNB, ARHGAP20, LNPEP, THRA, FAT4, BMF, ATP2B3, TMEM100, GASK1B, ENHO, LIN7A, HSPA4L, DUX4L8,
DOK6, RRM2B, CDS2, VPS41, MYH15, SLAIN1, ASCL5, PHF3, SLC7A14, MIA3, SPTAN1, CLTC, LRRC4B, AC009014.3, RANBP2, KMT2C, RLF, AEN, HIVEP2, POU2AF3, MAP2, CNTN5, ZBTB4, SESN3, SYT11,
PCLO, ZDBF2, SFPQ, ATP6V0A1, RAB3A, EXOC4, ATP8A1, ZNF91, RP11-3L10.2, ZNF776, UTRN, NR1D1, DHRS3, TSHZ2, TCF20, DYNC1I1, SMARCC2, KCNJ4, PNOC, CYP26A1, FAM13C, GOLGA2P7, HLA-B, RC3H2, RMND5A,
AFF4, DST, ANKRD17, CHD8, MED13, KMT2A, AVL9, RLIM, HECTD1, ZFAT, ARHGEF12, LSAMP, ATP9A, NBAS, GPR149, GUCY1A2, ATP6V1G2, CACNA1I, RGPD5, LNX1, OR11M1P, CPLX1, SMIM10L2B, PDE3A, KDM5C,
ZBTB37, YTHDC1, HAND2, IGFBP2, TUB, RALGAPB, ASPNAT, BRAF, BBC3, PLEKHH3, SPAG6, ATF4, SCARA5, WAC, SCD5, BRSK2, HEATR5B, PKP4, FKBP8, CCSER1, AKAP8L, PPP1R37, OGDHL, AKAP11, SUGP2,
RELL2, MGAT4C, SCG2, TMEM229B, MYO1B, GIGYF2, FAM168A, PPP2R1A, MEF2C, PDE4DIP, CPEB4, ZNF274, FAM53B, VSTM2L, MYO5A, MTOR, CALM3, CAND1, NCDN, HOXA9, LMO1, PLCXD2, KLHL11, GAP43, RXFP3
